peripheral vascular disease
Caenorhabditis elegans, Alliance of Genome Resources disease annotations

A vascular disease that is characterized by obstruction of vessels not within the coronary, aortic arch vasculature, or brain.

Identifier: DOID:341
Synonyms: peripheral angiopathies; peripheral angiopathy; peripheral vascular diseases
Parent terms: is a vascular disease
Child terms with annotated genes: peripheral artery disease (10); Raynaud disease (6); diabetic angiopathy (98); telangiectasis (17); thromboangiitis obliterans (1); retinal vascular occlusion (10); renal artery disease (3); priapism (1)
Evidence codes: IEA electronic annotation

Associated genes (5):
- daf-7 (Dauer larva development regulatory growth factor daf-7): marker via orthology, IEA based on Mstn (Rno)
- K08B4.7 (Cystatin): marker via orthology, IEA based on CST3 (Hsa)
- cpi-2 (Cystatin cpi-2): marker via orthology, IEA based on CST3 (Hsa)
- cpi-1 (Cystatin cpi-1): marker via orthology, IEA based on CST3 (Hsa)
- lev-9 (Protein lev-9): implicated via orthology, IEA based on APOH (Hsa)

Further genes annotated to more specific terms (121):
zmp-5, ctl-3, Y94H6A.7, Y17G9B.8, akt-1, mec-6, vps-26, hrpk-1, gpd-2, sod-1, lsd-1, daf-12, gst-23, K03B8.6, unc-112, seb-3, pat-2, Y7A9A.1, mre-11, gpd-1, let-23, hda-4, sox-4, C07D8.6, ost-1,
sma-4, gpd-4, pvf-1, age-1, Y39G8B.1, calu-1, sod-2, mthf-1, irk-3, poml-2, F21D5.5, cor-1, let-756, gln-5, pat-3, kin-32, ver-4, sax-3, mua-3, cat-4, gln-3, C32B5.7, atm-1, gsr-1, enpp-1,
poml-4, pcn-1, akt-2, acn-1, alh-5, ctl-1, ver-1, sod-3, T15B7.1, fzo-1, cbp-1, gln-1, atl-1, bec-1, npr-11, ver-3, rsp-2, spr-5, W03G11.3, ctl-2, poml-3, ZC443.1, nhr-48, npr-6, daf-18,
T22B7.4, C27A7.3, skn-1, tin-44, C56G3.2, srp-6, F59F5.3, npr-7, sex-1, ced-3, hsp-1, H14N18.4, gln-6, npr-12, ZK484.7, rsp-1, gap-2, trpa-1, aco-1, srp-2, F53F1.2, ran-4, sma-6, slt-1, crb-1,
gln-2, let-60, T03D8.6, gst-10, Y92H12BL.1, srp-8, daf-2, C01G5.5, srp-7, npr-8, gpd-3, gpx-3, ced-9, sod-5, exc-15, Y39G8B.2, atg-7, ensh-1, C53D5.5, hif-1, sknr-1
